# JUND HEPG2 HG19

Organism: Homo sapiens
Source: ChEA3, ENCODE ChIP-seq library
Content: genes bound by the factor in one ENCODE ChIP-seq experiment

Putative targets (2892):
AAAS AADAT AAGAB AARS1 AARS2 AASDH AASS ABCA11P ABCA15P ABCA17P ABCA5 ABCB6 ABCC6 ABCC6P1 ABCD1 ABCD4 ABHD10 ABHD13 ABHD17B ABHD8 ABI2 ABI3 ABT1 ACAA2 ACAD10
ACAD9 ACADSB ACADVL ACAT1 ACCSL ACD ACO2 ACOT1 ACOT13 ACOT7 ACOX1 ACOX3 ACP1 ACSL3 ACSM2A ACSM2B ACTB ACTG1 ACTR1B ACTR2 ACTR3 ACTR3B ACY1 ADAM17 ADAMTS6
ADAR ADAT1 ADH4 ADH5 ADNP2 ADPRS ADSL AFF1 AFF4 AFMID AGAP2-AS1 AGMAT AGPS AHI1 AHI1-DT AHSG AIFM2 AIMP2 AJUBA AKAP1 AKAP17A AKAP8 AKIRIN1 ALDH18A1 ALDH4A1
ALG10 ALG10B ALG13 ALG3 ALKBH5 ALS2 ALYREF AMBP AMD1 AMDHD2 AMOTL2 AMT AMZ2 ANAPC10 ANAPC2 ANGPTL1 ANK2 ANKMY2 ANKRA2 ANKRD1 ANKRD20A1 ANKRD20A2P ANKRD20A3P ANKRD20A4P ANKRD20A5P
ANKRD20A8P ANKRD37 ANKRD39 ANKRD40 ANKRD44 ANKRD46 ANKRD9 ANKZF1 ANO8 ANP32E AP1G1 AP2B1 AP2S1 AP3B1 AP4M1 AP5Z1 APBB2 API5 APLF APLP2 APOA1 APOA2 APOB APOBEC1 APOBEC3B
APOBEC3F APOBEC3G APOC2 APOH APOL3 APPBP2 APTX AQP11 AQR ARAF ARB2A AREL1 ARF1 ARF6 ARFGAP2 ARFGEF2 ARFGEF3 ARFIP1 ARFIP2 ARFRP1 ARG2 ARHGAP1 ARHGAP19 ARHGAP19-SLIT1 ARHGAP24
ARHGDIA ARIH1 ARIH2 ARL15 ARL17A ARL2BP ARL4A ARL4D ARL6IP1 ARL6IP6 ARL8B ARMC1 ARMCX3 ARRB2 ARRDC5 ASAH1 ASB2 ASB3 ASB9P1 ASCC3 ASF1A ASGR1 ASGR2 ASPH ASPSCR1
ATAD2B ATF3 ATF4 ATF5 ATF6 ATF6B ATF7 ATG10 ATG16L1 ATG5 ATG9A ATG9B ATL2 ATM ATN1 ATP1A1 ATP5F1E ATP5MC3 ATP5ME ATP5PD ATP5PO ATP6V0A1 ATP6V0C ATP6V1D ATP6V1G2
ATP7B ATR ATRN ATXN1L AUP1 AURKAIP1 AURKB AVL9 AXDND1 AXIN2 AZIN1 B3GAT3 B3GLCT B3GNT6 B4GALT5 BACH2 BAG2 BAG3 BAG4 BAG5 BAIAP2L2 BAP1 BATF2 BAZ2B BBS7
BCAR1 BCAS2 BCAS4 BCCIP BCL2L1 BCL2L13 BCL2L2 BCL2L2-PABPN1 BCL6 BCL9L BCLAF1 BCRP2 BCS1L BDH1 BDKRB2 BDNF-AS BDP1 BET1L BEX1 BFAR BICDL1 BIN3 BIRC2 BIRC3 BIRC6
BIVM BLCAP BLMH BLOC1S5 BLOC1S5-TXNDC5 BLOC1S6 BLTP2 BLZF1 BMS1P1 BMS1P4 BNIP1 BNIP3L BOLA3 BOLA3-DT BORCS5 BPIFB2 BPNT1 BRAT1 BRCA2 BRD9 BRMS1L BSDC1 BTG1 BTG2 BUB3
BUD31 BYSL C1D C1RL C1S C3 C4BPB CA13 CA5A CA9 CAB39 CACNG7 CACYBP CADM1 CAHM CALCRL CALHM3 CALM1 CALM2 CAMLG CAPN1 CAPN8 CAPNS1 CAPZA3 CARF
CARHSP1 CARS1 CASP9 CASTOR2 CASTOR3P CASZ1 CATSPER2P1 CAVIN2 CBLL1 CBR4 CBX8 CBY1 CCDC121 CCDC138 CCDC142 CCDC144BP CCDC159 CCDC163 CCDC169 CCDC169-SOHLH2 CCDC197 CCDC25 CCDC34 CCDC47 CCDC7
CCDC70 CCDC74A CCDC83 CCDC85B CCDC85C CCDC86 CCDC88A CCDC90B CCIN CCL20 CCN1 CCNA2 CCNB1IP1 CCND1 CCNDBP1 CCNH CCNK CCNYL1 CCP110 CCPG1 CCT2 CCT4 CCT6A CCT6B CCT7
CCZ1 CCZ1B CD109 CD164 CD2AP CD320 CD55 CD63 CD68 CDADC1 CDC26 CDC27 CDC37 CDC37L1 CDC42 CDC42SE1 CDC73 CDCA5 CDCA7 CDCA8 CDHR4 CDIPT CDK11A CDK11B CDK16
CDK2AP2 CDK4 CDK5RAP1 CDK7 CDKAL1 CDKN2AIP CDKN2B CDNF CDON CDS1 CDS2 CDT1 CEBPA CEBPZ CELF1 CENPE CENPK CENPL CENPQ CENPU CENPW CEP120 CEP135 CEP55 CEP63
CEP76 CEP78 CEP83 CES1 CES2 CFAP221 CFAP74 CFI CGB1 CGB2 CHCHD7 CHD1L CHD6 CHD8 CHD9 CHDH CHEK2 CHGA CHMP1B CHMP2A CHMP2B CHMP3 CHMP4C CHPF CHPF2
CHTF8 CHTOP CHUK CIAO1 CIAO2B CIAO3 CIMAP1C CINP CIP2A CIRBP CISD2 CITED2 CKAP2L CLASP2 CLCC1 CLCN3 CLCN7 CLDN6 CLEC18C CLIC4 CLK1 CLK4 CLNS1A CLPB CLSTN3
CLTB CLTC CLU CMTR1 CNBP CNDP2 CNKSR3 CNNM4 CNOT6 CNOT7 CNOT8 CNPPD1 CNPY2 CNTNAP3 CNTNAP3B CNTROB COA5 COA8 COG8 COLGALT1 COMMD4 COMTD1 COPG1 COPS2 COPS3
COPS4 COPS7A COPS7B COQ10A COQ10B COQ4 COQ5 CORO1C COX16 COX4I1 COX5A COX6B1 COX8A COXFA4 CPE CPEB4 CPNE1 CPSF1 CPSF2 CPSF6 CRBN CREB3 CREBZF CREG2 CRELD1
CRK CRLF2 CRYBB2P1 CSE1L CSF1R CSKMT CSNK1D CSNK2A1 CSPP1 CSRNP1 CSRNP2 CST3 CSTF1 CSTF3 CTC1 CTCF CTNNB1 CTNND1 CTU2 CUEDC1 CUEDC2 CUL2 CUL4A CUL7 CUL9
CWC25 CXADR CXCL8 CXXC4 CYB561D1 CYBA CYC1 CYCS CYFIP1 CYP51A1 CYRIB CYTOR DAAM1 DAP DAP3 DARS2 DBT DCAF11 DCAF8 DCDC1 DCP1A DCP1B DCTN3 DCTN5 DCUN1D5
DCXR DDB1 DDC DDI2 DDIT3 DDIT4 DDT DDTL DDX11L2 DDX18 DDX19A DDX27 DDX46 DDX49 DDX50 DDX51 DDX54 DDX55 DDX6 DECR2 DEF6 DEFB119 DEFB135 DGUOK DHCR24
DHCR7 DHDDS DHODH DHRS1 DHRS12 DHRS13 DHRS4 DHRS4L1 DHRS4L2 DHRS7B DHX33 DHX38 DHX40 DIAPH1 DIAPH3 DIDO1 DIMT1 DKKL1 DLD DLG4 DLST DLX1 DMTF1 DNAJA2 DNAJB1
DNAJB12 DNAJB2 DNAJB9 DNAJC1 DNAJC11 DNAJC19 DNAJC24 DNAJC27 DNAJC27-AS1 DNAJC9 DNLZ DNM1P46 DNMBP DNMT1 DNTTIP1 DNTTIP2 DOCK4 DPAGT1 DPCD DPH3 DPH6 DPM1 DPP9 DR1 DRAP1
DSN1 DSTN DTNA DTX2 DTYMK DUS4L DUSP1 DUSP10 DUSP11 DUSP6 DVL2 DYNLL1 DYNLT2 E2F6 E4F1 EAF2 EARS2 ECD ECE2 ECI1 ECSIT EDC4 EED EEF1A1 EEF1B2
EEF1D EEF2 EFCAB14 EFCAB7 EFHD1 EFNA1 EI24 EID2B EIF2AK1 EIF2B1 EIF2B4 EIF2S2 EIF3C EIF3CL EIF3D EIF3E EIF3H EIF3I EIF3J EIF4A1 EIF4A2 EIF4A3 EIF4E2 EIF4G3 EIF6
EIPR1 ELL2 ELMOD3 ELOVL2 ELP2 EMC3 EMC4 EMC8 EMG1 EMP2 ENO1 ENO2 ENPP7 ENSA ENTPD2 ENTPD4 EP400 EPB41L2 EPB41L5 EPCAM EPG5 EPHA2 EPM2AIP1 EPN1 EPN2
EPRS1 EPS15 EPS8 ERBB3 ERCC5 ERF ERI1 ERI2 ERLEC1 ERLIN1 ERLIN2 ERN1 ERO1A ERP29 ERRFI1 ESYT1 ESYT2 ETFDH ETNK1 EWSR1 EXD2 EXOC6B EXOG EXOSC1 EXOSC6
EXOSC9 EXT1 F10 F2 F3 F5 F7 F8A3 FAAH FABP5P3 FADS1 FAHD1 FAHD2A FAM110A FAM111B FAM114A2 FAM131A FAM138A FAM138B FAM138C FAM138E FAM138F FAM149B1 FAM161B FAM162A
FAM168B FAM186A FAM186B FAM197Y2 FAM20B FAM225A FAM225B FAM27B FAM27C FAM66A FAM66D FAM66E FAM76B FAM86C1P FAM86C2P FAM86FP FAM86HP FAM8A1 FANCA FANCD2 FANCL FARSA FASN FASTK FASTKD3
FASTKD4 FAU FBF1 FBXL8 FBXO22 FBXO31 FBXO33 FBXO34 FBXO38 FBXO4 FBXW5 FCF1 FCGRT FCRLA FDX2 FDXACB1 FEM1B FER FGA FGF7P3 FGF7P6 FGFBP3 FGL1 FIBP FITM2
FKBP15 FKBP2 FKBP3 FLRT3 FMNL2 FN1 FNBP4 FNIP1 FNTA FOS FOSL1 FOXA2 FOXD4L1 FOXK1 FOXN1 FOXO3 FRAT1 FRAT2 FRG1 FRG1BP FRS3 FSCB FSCN1 FSTL4 FTH1
FTL FTSJ1 FUCA1 FUCA2 FUNDC2 FUS G6PC1 G6PC3 GABARAPL1 GABPA GADD45A GALE GALK2 GALM GALNT4 GALT GANAB GAPDH GAPDHS GAR1 GARIN1B GARRE1 GART GAS5 GATB
GATC GBA1 GBE1 GBP2 GCA GCAT GCC1 GCFC2 GCHFR GCLC GCLM GCN1 GCNT1 GCNT3 GCSH GDAP2 GDF15 GEM GEMIN4 GEMIN7 GET4 GFM1 GFRA2 GGA2 GGACT
GGCX GGT5 GJA9 GKAP1 GLA GLB1 GLB1L GLG1 GLI4 GLIS1 GLO1 GLOD4 GLTP GLTPD2 GLYR1 GM2A GMDS GNB2 GNG5 GNL2 GNL3 GNPDA1 GOLGA1 GOLGA5 GOLGA6L10
GOLGA6L5P GOLGB1 GOLPH3 GOSR1 GOT1 GOT2 GPALPP1 GPATCH11 GPCPD1 GPHRA GPHRB GPR3 GPR39 GPRC5C GPS2 GPX1 GPX2 GRN GSR GSS GSTA4 GSTCD GSTK1 GSTT2 GSTT2B
GTF2A2 GTF2B GTF2H1 GTF2H2 GTF2H2B GTF2H2C GTF2H2C_2 GTF2H3 GTF2IP1 GTF2IRD2 GTF2IRD2B GTF3C1 GTF3C3 GTPBP2 GTPBP4 GUK1 GUSB GUSBP1 GUSBP2 GUSBP3 GUSBP4 H1-0 H1-10 H1-10-AS1 H1-2
H2AC13 H2AC15 H2AC17 H2AC18 H2AC19 H2AC20 H2AX H2AZ1 H2BC13 H2BC15 H2BC4 H2BC5 H3-3A H3-3B H3C14 H3C15 H3C2 H3C3 H3P6 H4C11 H4C12 H4C14 H4C15 H4C2 H4C3
H4C4 H4C5 H4C8 HAAO HACL1 HADHA HADHB HAGH HAL HARS1 HARS2 HASPIN HAT1 HAUS2 HAUS5 HAUS8 HCFC1R1 HCG18 HCG25 HDAC2 HDLBP HDX HEATR5A HEATR5B HEBP2
HELQ HERC2 HERC2P2 HERC2P3 HERPUD2 HES1 HES4 HEXA HEXB HGH1 HGSNAT HIBADH HIC2 HIF1AN HINT3 HIRIP3 HIVEP2 HJURP HK1 HLF HM13 HMOX1 HNMT HNRNPA3 HNRNPC
HNRNPD HNRNPH1 HNRNPH2 HNRNPLL HNRNPU HNRNPUL1 HOOK2 HOXC10 HP HPD HPR HPS4 HPS5 HPX HS1BP3 HSCB HSD17B11 HSD17B12 HSD17B4 HSD17B6 HSD17B7 HSD17B7P2 HSDL2 HSF2BP HSP90AB1
HSPA13 HSPA5 HSPD1 HSPE1 HSPE1-MOB4 HSPH1 HTT HYAL3 HYOU1 IARS1 IARS2 IBTK ID1 ID2 IDI1 IDS IER2 IER3 IER5L IFRD1 IFT20 IFT38 IFT52 IFT57 IFT81
IGF2R IGFBP1 IGSF23 IK IKBKB IKBKG IKZF5 IL10RA IL31RA IL32 ILK IMMP2L IMPA1 IMPA2 IMPDH2 INCA1 INCENP ING5 INO80B INO80B-WBP1 INO80C INO80D INO80E INPP5J INPP5K
INTS1 INTS10 INTS12 INTS6 IPO11 IPO7 IPO8 IQCB1 IQCC IQCE IQCH IRAG1-AS1 IRAK1 IRF2BPL IRF9 ISG20 ITGB1 ITGB1BP1 ITGB3BP ITPR1 IVNS1ABP IZUMO1 JADE2 JAG1 JMJD1C
JMY JPT1 JUN JUNB JUND KANSL3 KAT5 KAT6A KAT7 KATNIP KAZALD1 KBTBD4 KBTBD6 KBTBD7 KCNAB2 KCNQ1OT1 KCTD11 KCTD18 KCTD20 KCTD5 KDM3A KDM3B KDM4C KDM5A KDM5B
KHNYN KIAA0232 KIAA1143 KIF15 KIF16B KIF18A KIF20B KIF21A KIF2C KIF5C KIFC3 KLC1 KLC4 KLF10 KLHDC2 KLHDC3 KLHDC4 KLHL12 KLHL21 KLHL7 KLK10 KLLN KMT5C KPNA2 KPNA3
KPTN KRABD5 KRI1 KRT42P KRT8 KRTCAP2 KYAT1 KYAT3 LAMB2 LAMP1 LAPTM4A LAPTM4B LARS1 LASP1 LATS2 LBR LBX2 LCLAT1 LCMT1 LCMT2 LCN15 LDHA LEAP2 LEKR1 LEMD3
LETM1 LGALS3BP LGALS7 LIG4 LIN7C LINC00111 LINC00114 LINC00261 LINC00303 LINC00313 LINC00339 LINC00494 LINC00921 LINC01618 LIPT1 LMAN2 LMBRD1 LMF1 LMNA LMNB1 LMO4 LOH12CR2 LPIN3 LPP LPXN
LRATD2 LRCH4 LRP6 LRPPRC LRRC1 LRRC14 LRRC15 LRRC23 LRRC3C LRRC41 LRRC49 LRRC57 LRRC59 LRRC61 LRRC8A LRRFIP2 LSM10 LSM3 LSR LTN1 LTV1 LUC7L LUC7L2 LUC7L3 LUZP1
LYAR LYSMD1 LYSMD3 LYVE1 LYZ LYZL6 LZTFL1 MACROD2-AS1 MAD2L1BP MAEA MAFF MAGI1 MAGOH MAGOHB MAGT1 MALAT1 MAML3 MAN1A1 MAN1B1 MANBAL MAP1LC3A MAP1LC3B MAP2K1 MAP2K3 MAP3K11
MAP3K13 MAP3K8 MAP4 MAP4K5 MAPDA MAPK6 MAPKBP1 MAPRE1 MAPT MARCHF6 MARCHF7 MARCHF8 MARF1 MASP1 MASP2 MAST1 MAT2A MATCAP1 MATCAP2 MBIP MBNL2 MCEE MCL1 MCM2 MCM4
MCM5 MCOLN1 MCPH1 MCRIP1 MDC1 MDM2 MDM4 MDN1 MDP1 MECR MED17 MED20 MED23 MED27 MED30 MED4 MED9 MET METAP1D METTL1 METTL15 METTL2A METTL2B METTL3 METTL4
METTL9 MFAP3 MFN2 MGAT4B MGST2 MIDN MIEF1 MIEN1 MIF4GD MIMS1 MIMT1 MINDY1 MINDY2 MIPEP MIPOL1 MIR1181 MIR1208 MIR1250 MIR1292 MIR1471 MIR1538 MIR1539 MIR1908 MIR2277 MIR22HG
MIR3175 MIR3178 MIR3180-5 MIR3188 MIR3193 MIR320A MIR3655 MIR3678 MIR4434 MIR4470 MIR4493 MIR4519 MIR4522 MIR4530 MIR4645 MIR4651 MIR4757 MIR484 MIR545 MIR592 MIR718 MIS18BP1 MKKS MKNK2 MKRN2
MLF1 MLF2 MLH1 MLLT10 MLLT11 MLX MLXIP MLXIPL MMACHC MMP10 MMP13 MMP19 MMP26 MMUT MNT MOAP1 MOCS3 MOGAT3 MOK MON1A MON1B MON2 MORC3 MOSPD3 MPC1
MPV17 MPZL3 MRFAP1L1 MRGPRF MRM3 MRPL12 MRPL13 MRPL17 MRPL2 MRPL23-AS1 MRPL24 MRPL33 MRPL38 MRPL39 MRPL40 MRPL44 MRPL45 MRPL45P2 MRPL47 MRPL49 MRPL53 MRPL55 MRPS12 MRPS15 MRPS17
MRPS18C MRPS23 MRPS24 MRPS26 MRPS27 MRPS30 MRPS31 MRPS33 MRPS34 MRPS35 MRTFA MST1 MST1P2 MSTO1 MSTO2P MT2A MTCH1 MTDH MTERF1 MTERF3 MTF2 MTG1 MTG2 MTHFD2L MTHFSD
MTIF2 MTMR14 MTMR4 MTMR6 MTMR9 MTO1 MTRF1L MTRNR2L8 MTRR MUL1 MXI1 MXRA7 MYC MYCBP2 MYL12A MYL6 MYL6B MYO18A MYO1B MYSM1 MZT2A MZT2B N4BP1 N4BP2 N4BP2L1
NAA16 NAA25 NAA80 NABP1 NADK2 NAE1 NAF1 NAGK NAGPA NAMPT NANP NAPA NARS1 NAT10 NAT14 NAT8 NBEAL1 NBPF1 NBPF11 NBPF15 NBR2 NCAPG2 NCAPH NCAPH2 NCBP1
NCEH1 NCOA3 NCOA4 NCOA5 NDC1 NDC80 NDE1 NDEL1 NDOR1 NDRG1 NDST2 NDUFA10 NDUFA11 NDUFA2 NDUFA6 NDUFA7 NDUFAB1 NDUFAF1 NDUFAF4 NDUFB1 NDUFB2 NDUFB6 NDUFB7 NDUFB9 NDUFS3
NDUFS5 NDUFV1 NDUFV2 NEBL NECAB3 NECAP1 NEDD1 NEK1 NEK4 NEK7 NELFA NEMF NEMP1 NEU1 NEURL2 NF1 NFAT5 NFE2L2 NFIA NFKB1 NFKB2 NFKBIA NFKBIB NFKBIL1 NFS1
NFU1 NFX1 NFYB NGLY1 NGRN NHP2 NIBAN2 NID1 NIF3L1 NIP7 NIPA2 NIT1 NKAP NKD1 NLRC4 NLRX1 NMD3 NME1 NME1-NME2 NME6 NME7 NMNAT1 NMT1 NOAZFP NOC3L
NOC4L NOL10 NOL12 NOL8 NOLC1 NOMO1 NOMO2 NOP10 NOP56 NOP58 NOS3 NOTCH2 NOTCH2NLA NOXA1 NPEPPS NPHP1 NR0B2 NR1I3 NR2C1 NR4A3 NR6A1 NRAS NRBF2 NRBP1 NSF
NSMAF NSMCE1 NSMCE2 NSMCE3 NSMF NSRP1 NSUN5 NSUN5P1 NSUN5P2 NSUN6 NTS NUCB1 NUDCD2 NUDT18 NUDT4 NUDT4B NUF2 NUFIP1 NUP155 NUP214 NUP54 NUP58 NUP62 NUP98 NUS1
NUTF2 NXF1 OCIAD1 ODF1 ODF2 OGA OGDH OGFOD2 OLA1 OLMALINC OMA1 OPA1 OPA3 ORM1 ORM2 ORMDL1 ORMDL3 OS9 OSBP OSBPL7 OSBPL8 OSGIN1 OSMR OST4 OTUD6B
OTUD7B OTULIN OXSM P4HB PA2G4 PAAF1 PABIR3 PACRGL PAF1 PAFAH1B1 PAFAH1B3 PAIP2 PALB2 PAQR3 PARG PARK7 PARL PARN PARP1 PARP2 PAXBP1 PAXBP1-AS1 PBRM1 PCBP1-AS1 PCBP2
PCCA PCF11 PCID2 PCK1 PCK2 PCMTD2 PCNA PCOLCE PCP4 PCYT1A PCYT1B PDAP1 PDCD10 PDCD11 PDCD2 PDCD6 PDCD6IP PDCD7 PDE12 PDE4A PDE8A PDF PDIA3 PDK1 PDLIM3
PDPR PDS5B PDSS2 PDXDC1 PDXDC2P PDZK1 PECR PEDS1 PEDS1-UBE2V1 PERP PET117 PEX10 PEX11G PEX3 PFAS PFDN2 PFDN4 PGAP2 PGBD4 PGS1 PHAX PHB2 PHC3 PHF20 PHF21A
PHOSPHO2 PHRF1 PHYH PI4KA PI4KAP2 PIGA PIGF PIGG PIGM PIGO PIGY PIH1D1 PIK3C3 PIK3R1 PIK3R4 PIM3 PIP4K2B PITPNA PKIB PKM PKN2 PLAA PLAGL2 PLD1 PLEKHA3
PLEKHA8 PLEKHF2 PLEKHG4 PLEKHH3 PLEKHM1P1 PLEKHM3 PLIN2 PLK4 PLRG1 PLS1 PLXNB1 PMM2 PMPCB PMS2 PMS2P5 PMVK PNN PNPLA2 PNPLA3 PNRC2 POFUT1 POFUT3 POGLUT2 POLB POLD3
POLG2 POLL POLQ POLR1F POLR1H POLR2C POLR2H POLR2J POLR2J2 POLR2J3 POLR2J4 POLR2L POLR3A POLR3D POLR3E POLR3G POM121 POM121C POMZP3 POP4 POP5 POP7 POR PPA2 PPARGC1A
PPFIBP1 PPIA PPIB PPIG PPIH PPIP5K1 PPP1CB PPP1R15A PPP1R2 PPP1R2C PPP1R35 PPP2CA PPP2CB PPP2R1A PPP2R2A PPP2R3C PPP2R5A PPP2R5B PPP4C PPP6C PPRC1 PPWD1 PRAME PRC1 PRDM10-DT
PRDX2 PREB PRECSIT PRELID2 PREPL PRKAB2 PRKAG1 PRKCI PRKCSH PRKDC PRKRA PRKRIP1 PRMT5 PRMT9 PRNP PRORSD1P PROX1 PROZ PRPF4 PRPF40A PRPF6 PRPSAP1 PRR14L PRRC2C PRX
PSAP PSAPL1 PSAT1 PSD3 PSIP1 PSMA4 PSMA6 PSMA7 PSMB4 PSMB5 PSMB7 PSMC3IP PSMC4 PSMC5 PSMD11 PSMD12 PSMD14 PSMD3 PSMD7 PSMD8 PSME1 PSME4 PSPH PTAFR PTCD2
PTDSS1 PTDSS2 PTEN PTGR2 PTMA PTOV1 PTP4A1 PTP4A2 PTPDC1 PTPRK PTPRS PTPRU PTRH1 PTRH2 PUM1 PUS10 PWWP2A PXDC1 PXT1 PYGO2 PYY QTRT2 RAB1A RAB21 RAB25
RAB28 RAB30 RAB33B RAB34 RAB39B RAB5A RAB5B RAB7A RABAC1 RABGEF1 RABGGTA RABIF RABL2A RABL2B RAC1 RACGAP1 RAD18 RAD23A RAD50 RAD51C RAD51D RAD9B RAET1L RAF1 RALY
RANBP2 RANBP6 RAP2B RAPGEF3 RAPH1 RASA4 RASD1 RBKS RBL1 RBM12 RBM25 RBM34 RBM39 RBM45 RBM48 RBM8A RBMXL1 RBP4 RBPJ RCE1 RDH14 RECQL RECQL5 REL REL-DT
RELA REPS1 RERE RETSAT REV3L RFC1 RFC2 RFC3 RFESD RGL1 RGL2 RGPD5 RGPD6 RGPD8 RGS5 RHBDD3 RHBDF1 RHEB RHOB RHOT2 RING1 RINT1 RIPK2 RIPK4 RIT1
RLF RMDN3 RMND1 RMND5B RMRP RNASE8 RNASEH1 RNASEH1-DT RNASEK RNASET2 RND1 RNF103 RNF11 RNF114 RNF138 RNF141 RNF166 RNF19A RNF20 RNF216 RNF216P1 RNF26 RNF43 RNF6 RNF7
RNFT2 RNMT RNU11 RNU12 RNU4ATAC RNU6ATAC ROMO1 RPA3 RPAP3 RPF2 RPH3AL RPIA RPL10 RPL11 RPL13 RPL13A RPL13AP5 RPL18 RPL19 RPL21 RPL21P28 RPL22 RPL22L1 RPL23AP53 RPL23AP7
RPL24 RPL26 RPL26L1 RPL29 RPL3 RPL31 RPL35 RPL36 RPL36A RPL36A-HNRNPH2 RPL37 RPL38 RPL41 RPL5 RPL7L1 RPL9 RPLP0 RPLP1 RPLP2 RPN2 RPP14 RPP40 RPPH1 RPRD1A RPRM
RPS10 RPS10-NUDT3 RPS15 RPS15A RPS17 RPS19BP1 RPS2 RPS20 RPS21 RPS24 RPS27 RPS28 RPS29 RPS3A RPS4X RPS6 RPS6KB2 RPS7 RPSA RPSAP52 RRBP1 RRM1 RRN3 RRN3P2 RRP1
RRP12 RRP15 RRP1B RRP8 RRS1 RSAD1 RSBN1 RSF1 RSL1D1 RSL24D1 RSPH3 RSRC2 RTL9 RTN3 RTN4 RUMY1 RUMY2 RUNDC3A RUSC2 RWDD1 S100A13 S100P S100PBP SACK1D SACK1G
SACM1L SAG SAP30BP SAR1A SAR1B SARAF SART3 SASH1 SAT1 SAT2 SBDS SBDSP1 SCAF8 SCAMP1 SCAMP3 SCAP SCARNA2 SCFD1 SCFD2 SCG2 SCHIP1 SCNM1 SDC2 SDF2 SDHAF1
SDHAP1 SDHAP2 SDHB SDHC SDR39U1 SDSL SEC13 SEC14L1 SEC16B SEC22B SEC23A SEC31A SEC62 SECISBP2 SELENBP1 SELENOK SELENOP SELENOT SELENOW SENP2 SENP5 SEPTIN10 SEPTIN11 SEPTIN7P2 SERF1A
SERF1B SERINC3 SERP1 SERPINA10 SERPINA11 SERPINB1 SERPINB8 SERPINB9 SERPIND1 SERPINE1 SERPINF1 SERPINF2 SERTAD1 SERTAD2 SETD1A SETD6 SF3A2 SF3A3 SF3B1 SF3B3 SF3B5 SFPQ SFXN5 SGMS1 SGMS2
SGO2 SHC3 SHF SIAH2 SIGMAR1 SIKE1 SIL1 SIPA1L3 SIRT5 SIVA1 SKA1 SKIC8 SKIL SLAIN2 SLBP SLC12A4 SLC14A2 SLC16A1 SLC17A5 SLC17A9 SLC19A2 SLC1A5 SLC22A10 SLC22A11 SLC23A1
SLC25A16 SLC25A3 SLC25A32 SLC25A33 SLC25A36 SLC25A37 SLC25A39 SLC25A44 SLC25A51 SLC30A5 SLC30A9 SLC33A2 SLC35F5 SLC38A10 SLC38A2 SLC38A6 SLC39A11 SLC39A14 SLC39A6 SLC3A2 SLC45A4 SLC4A7 SLC5A6 SLC5A9 SLC66A2
SLC71A2 SLC71A3P SLC75A1 SLC7A11 SLC7A5 SLC9B1 SLX9 SMARCA2 SMARCAD1 SMARCAL1 SMARCD2 SMC5 SMG8 SMG9 SMN1 SMN2 SNAP23 SNAP29 SNAPC5 SNAR-A10 SNAR-A11 SNAR-A14 SNAR-A3 SNAR-A4 SNAR-A5
SNAR-A6 SNAR-A7 SNAR-A8 SNAR-A9 SNAR-B1 SNAR-B2 SNAR-C1 SNAR-C2 SNAR-C3 SNAR-C4 SNAR-C5 SNAR-G1 SNAR-G2 SND1 SNHG11 SNHG20 SNHG5 SNHG7 SNHG8 SNHG9 SNIP1 SNORD114-1 SNORD114-13 SNORD114-15 SNORD114-18
SNORD114-20 SNORD114-21 SNORD114-22 SNORD114-23 SNORD114-24 SNORD114-29 SNORD114-5 SNORD27 SNORD45B SNORD47 SNORD52 SNRK SNRNP200 SNRPB SNRPD1 SNRPD2 SNRPE SNRPF SNRPG SNTB2 SNX1 SNX17 SNX24 SNX29P1 SNX5
SOCS1 SOCS2 SOCS3 SOD2 SORBS1 SOWAHC SOX12 SP140L SP3 SPACA4 SPAG4 SPAST SPATA12 SPATA41 SPATA7 SPCS2 SPCS3 SPG7 SPHK1 SPHK2 SPI1 SPNS1 SPOP SPOPL SPRED2
SPRY1 SPRY4 SPRYD4 SPRYD7 SPTSSA SRBD1 SRF SRFBP1 SRGAP2B SRP19 SRPK1 SRPRA SRPX2 SRRD SRRM2 SRSF3 SRSF4 SRSF5 SRSF6 SRSF9 SRXN1 SS18 SS18L2 SSBP1 SSNA1
SSR3 SSRP1 SSU72 SSX2IP ST7-AS1 ST7-AS2 STAG1 STAG3L1 STAG3L2 STAG3L3 STAG3L4 STAM2 STARD10 STARD3NL STARD7 STAT1 STAT2 STK11IP STK16 STK17A STK17B STK25 STK38L STMN4 STOML1
STOML2 STRADB STRAP STX12 STX16 STX16-NPEPL1 STX18-AS1 STX5 STXBP3 SUCLG1 SULT2A1 SULT4A1 SUMF2 SUMO2 SUMO3 SUPT3H SUPT4H1 SURF4 SURF6 SUV39H2 SUZ12 SWI5 SYAP1 SYN1 SYNCRIP
SYNJ1 SYNJ2 SYNJ2BP SYNJ2BP-COX16 SYNRG SYP SYS1 SYS1-DBNDD2 SYT8 SYTL1 TACO1 TADA3 TAF10 TAF11 TAF1C TARBP2 TARDBP TARS1 TATDN1 TATDN3 TBC1D13 TBC1D15 TBC1D2 TBC1D22A TBC1D22B
TBC1D23 TBC1D3P1-DHX40P1 TBC1D7 TBCC TBCD TBCE TBCK TBL1X TBL3 TBP TBX3 TCAF2 TCEA1 TCEAL8 TCEANC TCF25 TCF7L2 TCP11L2 TCTA TCTN3 TDG TDP2 TDRD3 TEAD1 TEFM
TEN1 TEN1-CDK3 TET1 TEX19 TF TFAP4 TFB1M TFCP2 TFE3 TFG TFIP11 TFPT TFRC TGFBR2 TGIF2 TGOLN2 THADA THAP5 THNSL1 THOC1 THOC3 THOC5 THPO THUMPD1 TIGD1
TIMM10B TIMM13 TIMM23 TIMM44 TIMMDC1 TIMP1 TINF2 TK1 TK2 TKFC TLCD1 TLK2 TLN1 TM4SF1 TM4SF19 TM4SF19-DYNLT2B TM7SF2 TM9SF1 TM9SF2 TM9SF3 TMBIM1 TMC7 TMCO2 TMED10 TMED7
TMED7-TICAM2 TMEM106B TMEM106C TMEM127 TMEM128 TMEM140 TMEM147 TMEM14A TMEM14B TMEM14C TMEM150A TMEM161A TMEM169 TMEM170A TMEM179B TMEM184A TMEM198 TMEM203 TMEM208 TMEM217 TMEM222 TMEM234 TMEM33 TMEM39A TMEM41B
TMEM50A TMEM53 TMEM59L TMEM67 TMEM86A TMEM91 TMEM9B TMF1 TMSB10 TMT1B TMTC4 TMX4 TNFAIP1 TNFRSF10B TNFRSF10C TNFRSF21 TOB2 TOM1L1 TOMM5 TOMM6 TOMM70 TOP3B TOR1AIP1 TOR1AIP2 TOX4
TP53INP1 TP53INP2 TP53RK TPD52 TPD52L1 TPD52L2 TPH2 TPPP2 TPRKB TPST1 TPT1 TPTE2P1 TRA2A TRA2B TRAF3IP2 TRAF3IP2-AS1 TRAF4 TRAFD1 TRAK2 TRAP1 TRAPPC1 TRAPPC12 TRAPPC5 TRAPPC6B TREX1
TRIAP1 TRIB1 TRIM37 TRIP13 TRIP6 TRMT2A TRMT44 TRMT5 TRMT61B TRNAU1AP TRNP1 TRNT1 TRPC4AP TRPS1 TRPV3 TRUB1 TSC1 TSEN15 TSEN34 TSG101 TSGA10 TSLIG3A TSN TSPAN33 TTC1
TTC27 TTC28 TTC32 TTC33 TTC4 TTLL5 TTR TUBA1C TUBB2A TUBB3 TUBBP5 TUBGCP6 TUT1 TUT7 TVP23B TXN TXNDC11 TXNDC16 TXNIP TXNL1 TYSND1 TYW1 U2AF1 U2SURP UAP1
UBA1 UBALD1 UBAP1 UBB UBE2A UBE2B UBE2D2 UBE2D3 UBE2F UBE2F-SCLY UBE2H UBE2J1 UBE2Q2P2 UBE2Z UBE3D UBE4A UBFD1 UBL3 UBR2 UBR7 UBXN4 UCHL5 UCKL1 UFL1 UFSP2
UGDH UGT2A3 UGT2B15 UGT2B4 UIMC1 ULK4 UMPS UNC45A UNC50 UNK UPP1 UQCRB UQCRC2 UQCRQ URB2 UROD UROS USP14 USP15 USP16 USP19 USP2 USP3 USP32 USP36
USPL1 UTP11 UTP18 UTP20 UTP4 UTP6 UXT VAMP1 VASP VCF1 VCF2 VCP VEGFA VEZT VGF VIRMA VKORC1 VMP1 VPS18 VPS28 VPS29 VPS33A VPS36 VPS37A VPS37B
VPS37C VPS37D VPS4A VPS53 VRK2 VSNL1 VTRNA1-1 VTRNA1-2 VTRNA1-3 VWA5A WASH7P WASHC2A WASHC2C WASHC2EP WASHC3 WASHC4 WASHC5 WASL WBP11 WDFY1 WDR12 WDR18 WDR19 WDR27 WDR3
WDR31 WDR4 WDR48 WDR53 WDR59 WDR70 WDR81 WDR82 WFDC3 WHAMMP2 WHAMMP3 WRAP53 WRNIP1 WSB1 WTAP WWOX XBP1 XKR9 XPC XPNPEP3 XPO4 XRCC2 XRCC5 XRCC6 XRN1
XRN2 XRRA1 XTBD1 XYLB YBX1 YDJC YJU2 YPEL3 YPEL4 YTHDC1 YTHDC2 YTHDF2 YWHAG YWHAH YY1AP1 ZBTB11 ZBTB4 ZBTB40 ZBTB43 ZBTB48 ZBTB49 ZC3H10 ZC3H12D ZC3H18 ZC3H3
ZC3H4 ZC3H6 ZC3HAV1 ZCCHC17 ZCCHC3 ZCCHC4 ZCCHC8 ZCCHC9 ZDHHC4 ZDHHC7 ZER1 ZFAND2A ZFAND2B ZFAND5 ZFAND6 ZFHX2 ZFPL1 ZFYVE27 ZKSCAN1 ZMIZ1 ZMPSTE24 ZMYM3 ZMYM5 ZMYND8 ZNF121
ZNF124 ZNF138 ZNF142 ZNF143 ZNF148 ZNF174 ZNF181 ZNF182 ZNF184 ZNF20 ZNF204P ZNF217 ZNF224 ZNF227 ZNF23 ZNF233 ZNF251 ZNF266 ZNF271P ZNF276 ZNF277 ZNF28 ZNF282 ZNF284 ZNF286A
ZNF286B ZNF3 ZNF300 ZNF304 ZNF331 ZNF335 ZNF337 ZNF34 ZNF354A ZNF383 ZNF394 ZNF398 ZNF408 ZNF410 ZNF417 ZNF425 ZNF438 ZNF44 ZNF443 ZNF460 ZNF461 ZNF468 ZNF490 ZNF501 ZNF503
ZNF512 ZNF517 ZNF527 ZNF543 ZNF548 ZNF554 ZNF561 ZNF562 ZNF564 ZNF589 ZNF593 ZNF596 ZNF599 ZNF621 ZNF627 ZNF629 ZNF641 ZNF669 ZNF678 ZNF695 ZNF7 ZNF711 ZNF717 ZNF740 ZNF749
ZNF764 ZNF767P ZNF781 ZNF79 ZNF823 ZNF830 ZNF91 ZNFX1 ZNG1A ZNG1B ZNG1C ZNG1E ZNHIT2 ZSCAN21 ZSCAN23 ZSCAN30 ZSCAN9
